Organism: Rattus norvegicus
Source: Rat Genome Database disease ontology annotations
Evidence codes: ISO sequence orthology

Genes annotated directly (1):
- Utp20 (UTP20 small subunit processome component): ISO from ClinVar PMID:25741868

Further genes annotated to more specific terms (24):
- Btbd9 (BTB domain containing 9)
- Chrna2 (cholinergic receptor nicotinic alpha 2 subunit)
- Cnp (2',3'-cyclic nucleotide 3' phosphodiesterase)
- Cyp27a1 (cytochrome P450, family 27, subfamily a, polypeptide 1)
- Ddx3x (DEAD-box helicase 3, X-linked)
- Drd3 (dopamine receptor D3)
- Gabrr3 (gamma-aminobutyric acid type A receptor subunit rho3)
- Gjb4 (gap junction protein, beta 4)
- Hnf1a (HNF1 homeobox A)
- Htr2a (5-hydroxytryptamine receptor 2A)
- Kcnq3 (potassium voltage-gated channel subfamily Q member 3)
- Ldlr (low density lipoprotein receptor)
- Meis1 (Meis homeobox 1)
- Npc1 (NPC intracellular cholesterol transporter 1)
- Polr3a (RNA polymerase III subunit A)
- Pomc (proopiomelanocortin)
- Ppp2r5c (protein phosphatase 2, regulatory subunit B', gamma)
- Ptprd (protein tyrosine phosphatase, receptor type, D)
- Scn10a (sodium voltage-gated channel alpha subunit 10)
- Slc11a2 (solute carrier family 11 member 2)
- Tf (transferrin)
- Tgfb2 (transforming growth factor, beta 2)
- Vcp (valosin-containing protein)
- Zbtb18 (zinc finger and BTB domain containing 18)

Disease: Parasomnias
Movements or behaviors associated with sleep, sleep stages, or partial arousals from sleep that may impair sleep maintenance. Parasomnias are generally divided into four groups: arousal disorders, sleep-wake transition disorders, parasomnias of REM sleep, and nonspecific parasomnias. (From Thorpy, Sleep Disorders Medicine, 1994, p191)
Identifier: DOID:9004040
Synonyms: Benign Neonatal Sleep Myoclonus; Parasomnia; Sleep Drunkenness; Sleep Drunkennesses; Sleep Related Abnormal Swallowing Syndrome; Sleep Sensory Paroxysm
Parent terms: is a sleep disorder
Child terms with annotated genes: restless legs syndrome (18); REM Sleep Parasomnias (1); Sleep Bruxism (1); Sleep Arousal Disorders (5)
